Organism: Homo sapiens
Source: CellMarker 2.0
Tissue: Peripheral blood
Condition: normal

Marker genes (2):
- THBD (thrombomodulin): reported as CD141; experiment (PMID 34354295)
- CLEC9A (C-type lectin domain containing 9A): reported as CD370; experiment (PMID 34354295)

Cell type: Conventional dendritic cell 1(cDC1), Peripheral blood
Papers: SCITO-seq: single-cell combinatorial indexed cytometry sequencing. Nature methods 2021 (PMID 34354295)
